# vulva

Organism: Homo sapiens
Source: Harmonizome dataset GeneRIF Biological Term Annotations
Set type: biological term
Association: gene-biological term associations from literature-supported statements describing functions of genes
Measurement: association by literature curation

The external female genital organs, including the clitoris, vaginal lips, and the opening to the vagina. (Experimental Factor Ontology, EFO_0000978)

Genes (19):
NME1 FASN PTGS2 PLAG1 CCND1 CDH1 SPRR2G FHIT KRT13 TERT ERBB2 RB1 CDKN2A TP53 EGFR CASP3 JUP MMP2 PTPRD
